Organism: Mus musculus
Source: miEAA, miRTarBase mature

microRNAs (2):
- mmu-miR-503-5p
- mmu-miR-664-3p

microRNA set: Cyp19a1
